# Horseshoe kidney

Organism: Homo sapiens
Source: Human Phenotype Ontology gene annotations

A connection of the right and left kidney by an isthmus of functioning renal parenchyma or fibrous tissue that crosses the midline.

Genes with this phenotype in their diseases (155):
- ADA2: Diamond-Blackfan anemia (ORPHA:124, occasional)
- ADAMTS3 (ADAM metallopeptidase with thrombospondin type 1 motif 3): Hennekam syndrome (ORPHA:2136, occasional)
- AFF3: KINSSHIP syndrome (OMIM:619297, 13/17)
- AFF4: Cognitive impairment-coarse facies-heart defects-obesity-pulmonary involvement-short stature-skeletal dysplasia syndrome (ORPHA:444077, occasional); cognitive impairment - coarse facies - heart defects - obesity - pulmonary involvement - short stature - skeletal dysplasia syndrome (OMIM:616368, 1/3)
- ARID1A (AT-rich interaction domain 1A): Coffin-Siris syndrome (ORPHA:1465, occasional)
- ARID1B: Coffin-Siris syndrome (ORPHA:1465, occasional)
- ARID2 (AT-rich interaction domain 2): Coffin-Siris syndrome (ORPHA:1465, occasional)
- ARL6: Bardet-Biedl syndrome (ORPHA:110, occasional)
- BBIP1: Bardet-Biedl syndrome (ORPHA:110, occasional)
- BBS1 (Bardet-Biedl syndrome 1): Bardet-Biedl syndrome (ORPHA:110, occasional)
- BBS10: Bardet-Biedl syndrome (ORPHA:110, occasional)
- BBS12: Bardet-Biedl syndrome (ORPHA:110, occasional)
- BBS2: Bardet-Biedl syndrome (ORPHA:110, occasional)
- BBS4: Bardet-Biedl syndrome (ORPHA:110, occasional)
- BBS5: Bardet-Biedl syndrome (ORPHA:110, occasional)
- BBS7: Bardet-Biedl syndrome (ORPHA:110, occasional)
- BBS9: Bardet-Biedl syndrome (ORPHA:110, occasional)
- BICRA: Coffin-Siris syndrome 12 (OMIM:619325, 2/12)
- BMPER (BMP binding endothelial regulator): diaphanospondylodysostosis (OMIM:608022, 1/3)
- BRCA2: Nephroblastoma (ORPHA:654, occasional)
- CAPN15: oculogastrointestinal-neurodevelopmental syndrome (OMIM:619318, 1/5)
- CC2D2A: Meckel syndrome 6 (OMIM:612284, 1/11)
- CCBE1: Hennekam syndrome (ORPHA:2136, occasional); Hennekam lymphangiectasia-lymphedema syndrome 1 (OMIM:235510)
- CCNQ: Syndactyly-telecanthus-anogenital and renal malformations syndrome (ORPHA:140952, frequent)
- CD96 (CD96 molecule): C syndrome (ORPHA:1308, occasional)
- CEP19: Bardet-Biedl syndrome (ORPHA:110, occasional)
- CEP290: Bardet-Biedl syndrome (ORPHA:110, occasional)
- CFAP418: Bardet-Biedl syndrome (ORPHA:110, occasional); bardet-biedl syndrome 21 (OMIM:617406)
- CHD7: CHARGE syndrome (ORPHA:138, occasional); CHARGE syndrome (OMIM:214800)
- CHST14: Musculocontractural Ehlers-Danlos syndrome (ORPHA:2953, very rare)
- CHUK: cocoon syndrome (OMIM:613630, 1/2)
- CIROZ (ciliated left-right organizer protein containing ZP-N domains): visceral heterotaxy 14 (OMIM:621080, 1/17)
- COLEC10: 3MC syndrome 3 (OMIM:248340, 1/7)
- COLEC11: 3MC syndrome 2 (OMIM:265050, occasional)
- CTR9: Nephroblastoma (ORPHA:654, occasional)
- CWC27: metaphyseal chondrodysplasia-retinitis pigmentosa syndrome (OMIM:250410, 1/10); Brachydactyly-short stature-retinitis pigmentosa syndrome (ORPHA:166035, occasional)
- DDB1: White-Kernohan syndrome (OMIM:619426, 2/8)
- DDX59 (DEAD-box helicase 59): orofaciodigital syndrome V (OMIM:174300, 1/6)
- DIS3L2: Nephroblastoma (ORPHA:654, occasional)
- DKC1: dyskeratosis congenita, X-linked (OMIM:305000)
- DPF2: Coffin-Siris syndrome (ORPHA:1465, occasional)
- DSE: Musculocontractural Ehlers-Danlos syndrome (ORPHA:2953, very rare)
- DSTYK: Autosomal recessive spastic paraplegia type 23 (ORPHA:101003, occasional)
- DYNC2LI1 (dynein cytoplasmic 2 light intermediate chain 1): short-rib thoracic dysplasia 15 with polydactyly (OMIM:617088)
- EBF3: Distal deletion 10q syndrome (ORPHA:96148, occasional)
- ESCO2: Juberg-Hayward syndrome (ORPHA:2319, frequent); Roberts-SC phocomelia syndrome (OMIM:268300); Juberg-Hayward Syndrome (OMIM:216100)
- EXTL3: Skeletal dysplasia-T-cell immunodeficiency-developmental delay syndrome (ORPHA:508533, occasional)
- FANCA (FA complementation group A): Fanconi anemia complementation group A (OMIM:227650)
- FANCC: Fanconi anemia complementation group C (OMIM:227645)
- FANCD2: Fanconi anemia complementation group D2 (OMIM:227646, 1/29)
- FANCE: Fanconi anemia complementation group E (OMIM:600901)
- FANCI: Fanconi anemia complementation group I (OMIM:609053, 1/3)
- FAT4: Hennekam syndrome (ORPHA:2136, occasional)
- FGFR2: Pfeiffer syndrome type 3 (ORPHA:93260, occasional)
- FRYL: Pan-Chung-Bellen syndrome (OMIM:621049, 1/1)
- GATA1: Diamond-Blackfan anemia (ORPHA:124, occasional)
- GPC3: Nephroblastoma (ORPHA:654, occasional)
- GRB10: Silver-Russell syndrome due to maternal uniparental disomy of chromosome 7 (ORPHA:96182, very rare)
- GREB1L: renal hypodysplasia/aplasia 3 (OMIM:617805)
- H19: Nephroblastoma (ORPHA:654, occasional)
- HEATR3: Diamond-Blackfan anemia (ORPHA:124, occasional)
- HMGA2: 12q14 microdeletion syndrome (ORPHA:94063, occasional)
- HNF1B: HNF1B-related autosomal dominant tubulointerstitial kidney disease (ORPHA:93111, occasional)
- HNRNPH1: neurodevelopmental disorder with craniofacial dysmorphism and skeletal defects (OMIM:620083, 1/7)
- HNRNPU: 1q44 microdeletion syndrome (ORPHA:238769, occasional)
- HRAS: linear nevus sebaceous syndrome (OMIM:163200)
- IFT172: Bardet-Biedl syndrome (ORPHA:110, occasional)
- IFT27: Bardet-Biedl syndrome (ORPHA:110, occasional)
- IFT74: Bardet-Biedl syndrome (ORPHA:110, occasional)
- KAT5: neurodevelopmental disorder with dysmorphic facies, sleep disturbance, and brain abnormalities (OMIM:619103, 1/3)
- KDM6A: Kabuki syndrome 2 (OMIM:300867, 4/53)
- KRAS: linear nevus sebaceous syndrome (OMIM:163200)
- LEMD3: 12q14 microdeletion syndrome (ORPHA:94063, occasional)
- LZTFL1: Bardet-Biedl syndrome (ORPHA:110, occasional)
- MAP3K7: cardiospondylocarpofacial syndrome (OMIM:157800, 1/6)
- MED16: Guillouet-Gordon syndrome (OMIM:621220, 1/1)
- MKKS: Bardet-Biedl syndrome (ORPHA:110, occasional)
- MKS1: Bardet-Biedl syndrome (ORPHA:110, occasional)
- MNX1: Currarino syndrome (ORPHA:1552, occasional); Currarino triad (OMIM:176450)
- MRPS34: combined oxidative phosphorylation deficiency 32 (OMIM:617664, 1/6)
- MYCN: Feingold syndrome type 1 (ORPHA:391641, occasional)
- NIPBL: Cornelia de Lange syndrome 1 (OMIM:122470, 1/11)
- NPHP1 (nephrocystin 1): Bardet-Biedl syndrome (ORPHA:110, occasional)
- NRAS: linear nevus sebaceous syndrome (OMIM:163200)
- PALB2: Fanconi anemia complementation group N (OMIM:610832, 1/7)
- PAX2: renal coloboma syndrome (OMIM:120330, occasional)
- PBX1: congenital anomalies of kidney and urinary tract syndrome with or without hearing loss, abnormal ears, or developmental delay (OMIM:617641, 1/5)
- POR: Antley-Bixler syndrome with genital anomalies and disordered steroidogenesis (OMIM:201750)
- PORCN: focal dermal hypoplasia (OMIM:305600); Focal dermal hypoplasia (ORPHA:2092, very rare)
- POU6F2 (POU class 6 homeobox 2): Nephroblastoma (ORPHA:654, occasional)
- PUF60: Intellectual disability-cardiac anomalies-short stature-joint laxity syndrome (ORPHA:508498, occasional)
- RAP1GDS1: Alfadhel syndrome (OMIM:620655, 1/4)
- RBM10: TARP syndrome (OMIM:311900); TARP syndrome (ORPHA:2886, occasional)
- RBM8A: Thrombocytopenia-absent radius syndrome (ORPHA:3320, occasional); thrombocytopenia-absent radius syndrome (OMIM:274000, 6/60)
- REST: Nephroblastoma (ORPHA:654, occasional)
- RPL11: Diamond-Blackfan anemia 7 (OMIM:612562, occasional); Diamond-Blackfan anemia (ORPHA:124, occasional)
- RPL15: Diamond-Blackfan anemia (ORPHA:124, occasional)
- RPL18: Diamond-Blackfan anemia (ORPHA:124, occasional)
- RPL26: Diamond-Blackfan anemia (ORPHA:124, occasional)
- RPL27: Diamond-Blackfan anemia (ORPHA:124, occasional)
- RPL31: Diamond-Blackfan anemia (ORPHA:124, occasional)
- RPL35: Diamond-Blackfan anemia (ORPHA:124, occasional)
- RPL35A: Diamond-Blackfan anemia (ORPHA:124, occasional)
- RPL5: Diamond-Blackfan anemia (ORPHA:124, occasional)
- RPL8: Diamond-Blackfan anemia (ORPHA:124, occasional)
- RPL9: Diamond-Blackfan anemia (ORPHA:124, occasional)
- RPS10: Diamond-Blackfan anemia (ORPHA:124, occasional)
- RPS15A: Diamond-Blackfan anemia (ORPHA:124, occasional)
- RPS17: Diamond-Blackfan anemia (ORPHA:124, occasional)
- RPS19: Diamond-Blackfan anemia (ORPHA:124, occasional)
- RPS20: Diamond-Blackfan anemia (ORPHA:124, occasional)
- RPS24: Diamond-Blackfan anemia (ORPHA:124, occasional)
- RPS26: Diamond-Blackfan anemia (ORPHA:124, occasional)
- RPS27: Diamond-Blackfan anemia (ORPHA:124, occasional)
- RPS28: Diamond-Blackfan anemia (ORPHA:124, occasional)
- RPS29: Diamond-Blackfan anemia (ORPHA:124, occasional)
- RPS7: Diamond-Blackfan anemia (ORPHA:124, occasional)
- SALL4: Duane-radial ray syndrome (OMIM:607323); Acro-renal-ocular syndrome (ORPHA:959, very frequent)
- SC5D: Lathosterolosis (ORPHA:46059, frequent); lathosterolosis (OMIM:607330, 1/2)
- SCAPER: Bardet-Biedl syndrome (ORPHA:110, occasional)
- SCLT1: Bardet-Biedl syndrome (ORPHA:110, occasional)
- SDCCAG8: Bardet-Biedl syndrome (ORPHA:110, occasional)
- SEMA3E: CHARGE syndrome (ORPHA:138, occasional)
- SLX4: Fanconi anemia complementation group P (OMIM:613951, 1/4)
- SMARCA4: Coffin-Siris syndrome (ORPHA:1465, occasional)
- SMARCB1: Coffin-Siris syndrome (ORPHA:1465, occasional)
- SMARCC2: Coffin-Siris syndrome (ORPHA:1465, occasional)
- SMARCD1 (SWI/SNF related BAF chromatin remodeling complex subunit D1): Coffin-Siris syndrome (ORPHA:1465, occasional)
- SMARCE1: Coffin-Siris syndrome (ORPHA:1465, occasional)
- SMOC1: Microphthalmia with limb anomalies (ORPHA:1106, occasional)
- SNRPB: cerebrocostomandibular syndrome (OMIM:117650)
- SON (SON DNA and RNA binding protein): ZTTK syndrome (OMIM:617140, 2/20); ZTTK syndrome (ORPHA:500150, occasional)
- SOX11: Coffin-Siris syndrome (ORPHA:1465, occasional)
- SOX4 (SRY-box transcription factor 4): Coffin-Siris syndrome (ORPHA:1465, occasional)
- SRY: 45,X/46,XY mixed gonadal dysgenesis (ORPHA:1772, occasional)
- SSR4: SSR4-CDG (ORPHA:370927, occasional)
- STAG1: STAG1-related intellectual disability-facial dysmorphism-gastroesophageal reflux syndrome (ORPHA:502434, occasional)
- STRA6 (signaling receptor and transporter of retinol STRA6): microphthalmia, syndromic 9 (OMIM:601186); Matthew-Wood syndrome (ORPHA:2470, occasional)
- TCTN3: Joubert syndrome 18 (OMIM:614815, 1/8)
- THOC6: THOC6-related developmental delay-microcephaly-facial dysmorphism syndrome (ORPHA:363444, occasional); THOC6-related developmental delay-microcephaly-facial dysmorphism syndrome (OMIM:613680, 1/4)
- TM2D3: neurocardiorenal malformation syndrome (OMIM:621379, 2/4)
- TRIM28: Nephroblastoma (ORPHA:654, occasional)
- TRIM32: Bardet-Biedl syndrome (ORPHA:110, occasional)
- TRIP13: Nephroblastoma (ORPHA:654, occasional); mosaic variegated aneuploidy syndrome 3 (OMIM:617598, 1/6)
- TSR2: Diamond-Blackfan anemia (ORPHA:124, occasional)
- TTC8: Bardet-Biedl syndrome (ORPHA:110, occasional)
- UBA2: ACCES syndrome (OMIM:619959, 1/1)
- UBE2A: intellectual developmental disorder, X-linked, syndromic, Nascimento type (OMIM:300860, 1/5)
- WDPCP: Bardet-Biedl syndrome (ORPHA:110, occasional)
- WNT7B: Matthew-Wood syndrome (ORPHA:2470, occasional)
- WT1: Meacham syndrome (ORPHA:3097, occasional); Nephroblastoma (ORPHA:654, occasional); Meacham Winn Culler Syndrome (OMIM:608978, 1/8)
- ZFX: intellectual developmental disorder, X-linked, syndromic 37 (OMIM:301118, 2/17)
- ZIC3: heterotaxy, visceral, 1, X-linked (OMIM:306955, 2/9)
- ZMYM3: intellectual developmental disorder, X-linked 112 (OMIM:301111, 1/3)
- ZRSR2 (zinc finger CCCH-type, RNA binding motif and serine/arginine rich 2): orofaciodigital syndrome 21 (OMIM:301132, 1/6)

Genes in whose patients this phenotype was looked for and not seen (2):
- KDM6A : Kabuki syndrome 1 (OMIM:147920, 0/4)
- KMT2D (lysine methyltransferase 2D): Kabuki syndrome 1 (OMIM:147920, 0/4)

Identifier: HP:0000085
Synonyms: Horseshoe kidneys
Parent terms: is a Abnormal localization of kidney
